Organism: Homo sapiens
Source: MSigDB 2026.2.Hs, GO biological process

Members (44):
- FGF8 (fibroblast growth factor 8)
- GLI2 (GLI family zinc finger 2)
- CXXC4 (CXXC finger protein 4)
- LMX1B (LIM homeobox transcription factor 1 beta)
- ACVR1 (activin A receptor type 1)
- BMPR1B (bone morphogenetic protein receptor type 1B)
- MICOS10-NBL1 (MICOS10-NBL1 readthrough)
- ASCL1 (achaete-scute family bHLH transcription factor 1)
- FBXL15 (F-box and leucine rich repeat protein 15)
- MDFI (MyoD family inhibitor)
- FOXN4 (forkhead box N4)
- GREM1 (gremlin 1, DAN family BMP antagonist)
- CHRD (chordin)
- CER1 (cerberus 1, DAN family BMP antagonist)
- NOG (noggin)
- TLL2 (tolloid like 2)
- GREM2 (gremlin 2, DAN family BMP antagonist)
- SMAD2 (SMAD family member 2)
- SMO (smoothened, frizzled class receptor)
- DLL4 (delta like canonical Notch ligand 4)
- AIDA (axin interactor, dorsalization associated)
- TLL1 (tolloid like 1)
- HOXA11 (homeobox A11)
- PTCH1 (patched 1)
- WNT8A (Wnt family member 8A)
- TBX20 (T-box transcription factor 20)
- HOXD11 (homeobox D11)
- WNT8B (Wnt family member 8B)
- BMP1 (bone morphogenetic protein 1)
- GPR161 (G protein-coupled receptor 161)
- BMPR1A (bone morphogenetic protein receptor type 1A)
- AXIN2 (axin 2)
- SMAD6 (SMAD family member 6)
- DSCAML1 (DS cell adhesion molecule like 1)
- LHX1 (LIM homeobox 1)
- SHH (sonic hedgehog signaling molecule)
- ACVRL1 (activin A receptor like type 1)
- SIX3 (SIX homeobox 3)
- IFT122 (intraflagellar transport 122)
- NBL1 (NBL1, DAN family BMP antagonist)
- CAPRIN2 (caprin family member 2)
- SOSTDC1 (sclerostin domain containing 1)
- SFRP1 (secreted frizzled related protein 1)
- DDIT3 (DNA damage inducible transcript 3)

Set: GOBP_DORSAL_VENTRAL_PATTERN_FORMATION
dorsal/ventral pattern formation
Exact source: GO:0009953
